# abnormal photoreceptor outer segment disc membrane morphology

Organism: Mus musculus
Source: Mouse Genome Informatics, Mammalian Phenotype annotations of single-gene genotypes

any structural anomaly of the membranous stack located inside the photoreceptor outer segment, and containing densely packed molecules of the photoreceptor protein rhodopsin that traverse the lipid bilayer

Genes whose perturbation gives this phenotype (8):
- Agpat3 (1-acylglycerol-3-phosphate O-acyltransferase 3): Agpat3<tm1a(EUCOMM)Wtsi>/Agpat3<tm1a(EUCOMM)Wtsi> PMID:28578316
- Arl2bp (ADP-ribosylation factor-like 2 binding protein): Arl2bp<em1Visu>/Arl2bp<em1Visu> PMID:29718757
- Cerkl (ceramide kinase-like): Cerkl<em1Gmar>/Cerkl<tm1.1Geno> PMID:32658961
- Eml1 (echinoderm microtubule associated protein like 1): Eml1<tvrm360>/Eml1<tvrm360> PMID:32221352
- Hsp90aa1 (heat shock protein 90, alpha (cytosolic), class A member 1): Hsp90aa1<Tg(Tyr)2396BOve>/Hsp90aa1<Tg(Tyr)2396BOve> PMID:31408169
- Prcd (photoreceptor disc component): Prcd<tm1Vya>/Prcd<tm1Vya> PMID:31189593
- Prph2 (peripherin 2): Prph2<tm1.1Itl>/Prph2<+> PMID:25001182; Prph2<tm1.1Itl>/Prph2<tm1.1Itl> PMID:25001182; Prph2<Rd2>/Prph2<+> PMID:25001182; 2 more
- Reep6 (receptor accessory protein 6): Reep6<em2Ruch>/Reep6<em2Ruch> PMID:28475715

Identifier: MP:0020813
Synonyms: abnormal photoreceptor outer segment disk membrane morphology
Parent terms: is a abnormal photoreceptor outer segment morphology
